Organism: Homo sapiens
Source: miEAA, GO Annotations indirect mature

microRNAs (19):
hsa-miR-128-3p, hsa-miR-1321, hsa-miR-296-3p, hsa-miR-3150b-3p, hsa-miR-4270, hsa-miR-4441, hsa-miR-4668-5p, hsa-miR-4690-5p, hsa-miR-4739, hsa-miR-4756-5p, hsa-miR-4784, hsa-miR-5700, hsa-miR-586, hsa-miR-6165, hsa-miR-6510-5p, hsa-miR-6754-5p, hsa-miR-6783-5p, hsa-miR-7106-5p, hsa-miR-765

microRNA set: regulation of CD4-positive, alpha-beta T cell differentiation (GO:0043370)
